Hematopoietic K-562 BTO:0000664 K562 R3
Homo sapiens, Enrichr library ProteomicsDB 2020

Set type: proteins with high abundance in a cell line or tissue by mass spectrometry
Resource: https://www.proteomicsdb.org/

Genes (943):
PSMG1, TRIT1, WDR36, TRAF4, LTV1, SUDS3, MELK, EIF4EBP2, CAPZA1, POLI, RPAIN, DHRS3, GORAB, NUP214, POMP, CCNL2, HNRNPH3, RPP40, KCTD9, LSM2, ELF2, GPN3, CABIN1, ESPL1, ACACA,
RBBP4, PRPF4, SMG5, CPQ, PANK3, FLG2, MED4, PABPC4, PPIL2, ADSS1, DDX31, IPO7, TFB2M, MANSC1, WDR12, SMG8, AKAP9, STXBP5, TUBB8, AP4M1, CKB, NTMT1, RAD54L2, IPO5, ANAPC1,
TRUB2, CDK5RAP2, STAT5A, IGF2BP1, GMNN, RBM19, ADAT1, ATAD3B, NR2F2, BTF3, IRF3, UBE2A, NOL11, DIMT1, RHOT2, SLCO4A1, PCGF3, TBC1D23, MINPP1, SNRNP40, LDB1, NECAP1, CCDC127, PIGS, SRM,
ABCE1, ANK1, SCFD2, PRDM10, PLCD1, NAT10, STIM2, ANAPC16, KAT8, NDUFA11, BLTP3B, STAT5B, MRPL44, MBOAT7, RPL12, COIL, MUL1, SOD1, TEPSIN, KIF22, ETF1, RSPRY1, TMEM115, LYST, ZDHHC17,
ZNF277, CCNL1, DHX9, AK2, KPNB1, NTAN1, R3HCC1, POLR1D, RPN2, YIF1B, SNRNP200, TANC2, TRMT2B, HMMR, PSMD5, MMACHC, TPT1, CTR9, FBXL12, TTI1, REEP4, AGO3, CSNK2A2, PRKAB1, ZNF451,
TYMS, ATP6V1A, HDAC8, TRIM14, ZHX1, DLAT, RAD51C, PNPLA2, RFXANK, MKRN2, RAB1B, RAD17, MAPK14, PRPSAP2, TSLIG2, BANF1, MMS22L, C19orf25, RABEPK, PHLPP1, OTUD7B, ZCCHC8, RAD51, PSMG4, UBE2N,
CARM1, GTPBP8, IMP4, SNIP1, ABCF2, CDC5L, PPA1, POLR3A, RDH10, TOP2A, IFT172, NME2, IMPDH1, MMS19, AMBRA1, EIF3D, ZBTB35, HMG20B, NXT1, E2F3, MEPCE, ATOX1, PPIF, DDOST, DCP1A,
SMG7, SMYD2, SENP6, KIF20B, UGCG, NGRN, WRN, OFD1, OGFOD1, ANKFY1, SRSF11, MRS2, EPB41, DNAJC16, ADH5, SFR1, ZDHHC3, NQO2, NSMAF, ARL15, CAPZA2, UBR3, ELP2, MRPS11, ORC1,
SKA1, MAT2A, MAF1, AIFM1, FUBP3, CNBP, SDF2L1, VDAC1, NOCT, DNAJA1, LZIC, WDSUB1, CCDC82, PLRG1, NUDT5, WDR75, COL18A1, LAMTOR2, BCOR, ITGB8, XPOT, NKAP, EDC4, ING3, ZFC3H1,
XIAP, SIK3, ATP6V1B2, HNRNPDL, PNPLA8, NDUFAB1, ZMIZ1, PPP1R8, MED9, RPL9P8, GSE1, BLVRB, DDX19A, TAF6, TBL3, USP40, TRMT11, DROSHA, TMEM161B, PPIE, CDK4, RPS23, NDUFAF6, RIPK1, ANAPC5,
LIN9, GMPS, OLA1, CAPRIN1, CAND2, SPC25, GNB1L, SPA17, BMP2K, CLTC, SPAG5, UPF1, SSR4, PEX26, CHML, PCYT2, LYRM7, SFXN5, RBM45, DVL3, STYX, SEPTIN5, DHX29, NAA38, HSF1,
HADH, TSLIG3A, INO80C, POR, NUDCD1, EIF3F, ZNF574, MKLN1, FAAP100, G6PC3, ESRRA, RNF41, MRPS28, NUBP2, CDCA2, ZBED1, SRP14, PSMA4, RGL2, CDC42BPA, ZNF384, KIF20A, ODR4, HSD17B11, SAR1A,
GGNBP2, DDHD2, SGTA, SLC75A1, IBA57, USP39, MPP1, MICAL3, FBXO38, CLK2, PPP4C, GAPVD1, WDR4, SRP9, VPS28, CIAPIN1, THOC3, XPR1, TRERF1, HNRNPK, KBTBD2, UBE2F, PRCP, UBE4A, XXYLT1,
NIFK, POLE2, RPL38, ALKBH1, RPE, TPX2, OGFOD2, PIBF1, SAC3D1, WDR3, BLTP2, RPS8, XPO5, SLC25A32, FBXL6, TCP1, GALNT12, CDAN1, DDX52, NFRKB, CCT5, GRB10, FAM193A, RPF1, AHDC1,
PLXNA1, NAB1, DHX34, CTU2, RCC2, MTR, ACTL6A, DCAKD, VCP, UBOX5, BLMH, TONSL, GRHPR, CLSPN, WRAP73, CMBL, TTC14, PKMYT1, ATP6V1H, NFATC2IP, HNRNPR, TXN2, RB1CC1, NAA20, MRPS12,
STAU1, TUBGCP4, TRIM65, TRIM59, CLNS1A, TBC1D24, COMMD9, RAP1GAP, CAPN7, ATAD3A, WDR77, GET3, CEP41, MRPS10, EPC1, CENPK, SCAND1, EIF5, TP53BP2, GATAD1, SMS, SLC5A6, MBD4, RMDN3, ENOPH1,
FER, CEP192, TRAP1, TSEN54, FASTKD2, FBXL20, AKTIP, PDZD8, TRAFD1, VDAC3, ZNF787, POLR3E, TAB2, NAF1, CEP76, TAF1, DDX39A, HNRNPH1, LDLRAP1, TPRKB, HAUS2, PMPCB, RPP21, ARRDC1, UQCRFS1,
NDRG3, DYSF, MATR3, BRAF, TAF9, VDAC2, HMBS, SF1, RINT1, SSBP1, ALKBH8, CLK4, SPTA1, TFAP4, RPRD1A, HAUS3, RBM42, MEAF6, PZP, ARHGAP39, NOC4L, ING5, TATDN3, SCRIB, STRN,
ATP13A3, PRMT3, SMNDC1, L3MBTL3, TELO2, SEH1L, ACSM3, TRPC4AP, NFAT5, LRRC58, DDX3X, ANKRD16, RXRB, PAK1IP1, MLXIP, MTHFR, RANBP1, FLAD1, LMAN2L, STARD3, TM9SF2, CLIC1, PRAME, CINP, SEPSECS,
SMYD4, PDPK1, UBR2, CLIC2, GPATCH1, LRRC14, RC3H1, DDX5, R3HCC1L, PBK, EZH2, PHF21A, FPGS, CENPC, MORC3, LARP6, MCM4, PREPL, RPSA, MMADHC, SKP2, NFATC3, SETD2, TNFRSF10A, QSER1,
MTRR, DHPS, TAF6L, KAT6A, PAICS, PODXL2, TTC21B, MED19, LATS1, ECI2, DCAF16, NEK1, CREG1, SUPT5H, TRAPPC4, GSR, PSMG2, TMPPE, KIDINS220, METTL5, KDM6A, RAE1, MTOR, SIK2, NDUFA5,
CPNE8, MT-ND5, PFDN5, GTF3C6, RPAP2, DCAF10, FLCN, MED26, ELP3, UBAC2, EFTUD2, MIS18A, XPNPEP3, ANAPC7, AIFM2, FIRRM, RILP, MPHOSPH6, OSBPL6, PEX1, SFSWAP, YOD1, TRA2B, RREB1, MUS81,
EDEM3, AGGF1, POLR1C, SLC25A6, PSMB3, TIMELESS, PSMA5, AKR7A2, SECISBP2, PSMC5, GEMIN7, COMT, PRDX3, POLE, CCNB1, CCT6A, WDR73, MED31, UBE2B, ACTR1A, PSMC6, LRWD1, RNF139, WDR41, RPP30,
PRC1, GCAT, MAPKAP1, GTF2IRD1, EP400, TOPBP1, WNK4, WDR62, TADA2B, BOLA2B, APOBEC3C, TIMM17B, SNX14, PPP6R3, PRPS1, NKTR, RPA3, HMBOX1, TBCE, CBFA2T2, OSBP2, PLXNA2, TRMU, KIF14, RBFOX2,
C1QBP, AVL9, ATG4B, ZYG11B, OMA1, MCM7, CLTCL1, PPP2R1B, LAS1L, WDR81, TRA2A, SREBF2, CENPF, EXOSC3, PSMD11, UBE2G1, HEPH, ATP7A, FBXW11, PLK1, USP48, ABHD5, FBXO30, NOP16, KEAP1,
ACTR1B, PRMT7, SBNO1, CAB39, ISOC1, POT1, TMEM161A, DGCR8, FBXO11, AP1M1, GLB1L2, CDC7, GDPD1, CDC45, TRAM2, CCT2, UBQLN1, ERAL1, HNRNPA0, NLE1, VPS16, HMG20A, TTC27, CENPQ, NISCH,
CAPN15, TIMM17A, CRKL, RPL17, COPE, EEF1B2, PCNX3, KSR1, BCL7C, SCRN3, MRPL10, EAF1, PJA2, FPGT, NBR1, LTN1, MICALL2, ALDH1A2, PRKAG1, DENR, TXNDC17, RIOK2, UBE2J2, AGO2, AP2B1,
NPM3, HIRA, SF3B3, TFB1M, AARS2, NOB1, TOMM40, PRPSAP1, ZNF644, U2AF1, APEX1, HSPA14, DTWD1, MED14, UBE2L3, PPM1H, FASTKD3, MCM6, NOMO2, PAXIP1, YEATS2, SYNCRIP, RUVBL1, ZBTB7B, WDR74,
TMEM135, PWP1, LAMTOR3, RPL8, NOL6, NDFIP1, EEIG2, PRPF19, TUT4, PKLR, IRF2BP1, PSMA2, TGFBR1, KNSTRN, NPAT, FH, LMAN1, UROD, SORT1, MDN1, PCMT1, MACO1, DDX21, BUB3, RPL23,
AP2S1, BIRC6, HNRNPC, OTUD6B, AP5M1, TTC7B, RABIF, LSM1, ACOT13, DONSON, KANSL2, MAN2A2, EXO1, BACH1, POLR1G, RBL1, ACTR6, ARID4A, NSDHL, TRMT1, FIGNL1, PIAS1, TWSG1, ERCC2, TMOD1,
RAB1A, MTO1, PICALM, PHF12, PIGK, ATG16L1, SCLY, TWNK, TTC13, ELP1, PARS2, DHX37, DYNC2I2, CHORDC1, UNC13B, MSH2, RRM1, POLA2, ANTXR2, SHROOM1, LMTK2, LIAS, EVI5, PEX6, NUP210,
XYLB, KIF2C, SHMT1, PFAS, HACD3, HLCS, PSMB1, INTS15, RSL24D1, ZBTB2, ALKBH5, PTBP1, CLPB, NUP62, SMARCB1, REST, VARS1, GLRX2, TRMT2A, SNAPC1, PPP4R3B, VPS13D, CCNH, TAF2, GALNT5,
TPCN1, RFFL, NUP85, SLC38A9, ALKBH2, EIF3K, RFC3, GTF2H3, NOL12, ISOC2, TYW3, OSBP, SSB, SAMD4B, QPCTL, WDR26, EXOSC5, EXOC5, PLD1, TSEN2, HSD17B7, LRIF1, SLC35B3, RBM39, DHX8,
OXNAD1, PSMC4, LIN54, PSMG3, SKIC8, SUZ12, CD81, DNAAF10, TNRC6C, PRDM2, HSP90AB2P, PRDX6, DHX30, ESCO2, CAD, RAVER1, TBX3, STARD13, WAC, LENG8, APRT, REEP6, NCAPD2, LZTR1, DUSP12,
SLC39A1, PPM1F, MED16, ACAT2, HYCC1, GNE, TXNIP, VPS26A, SLC7A6, AMOTL1, PUS7, UCK2, UTP11, DHX40, COPS3, ALYREF, HK2, TNPO3, CASP10, TUBA1C, TMEM43, ESYT1, EIF3I, DHRS13, MRPS17,
PGM2, ISYNA1, SAMSN1, SBDS, ST7, THOC6, GPS1, PDXK, PYCR2, GRSF1, CDC42EP1, CCT7, RANGRF, FKBPL, RIMOC1, PHF10, IPO11, BCCIP, DPH2, SEPTIN8, FCER1G, GAMT, U2AF2, RAB5C, GTF3C5,
POGZ, GART, SIRAL2, RNF169, CAMLG, TIMM8B, EIF3B, TRIM28, ASNS, PREB, POLR3D, BRIX1, WDR5, BARD1, MED10, RPL5, CA8, TNRC18, CTDSPL, STXBP4, CDR2, ATF2, SLC38A2, ASPM, SPC24,
DNAJC8, KDM5C, PUF60, FBXO9, WDR20, CASZ1, GOLGA7, PDSS1, ERCC3, PWP2, SETD1B, TIMM8A, ABCB6, RCC1, NR2F6, ZW10, SLC30A1, MRPS30
